Transcription factor: MECP2 (methyl-CpG binding protein 2)
Species: Homo sapiens
Database: ChEA3 tissue library, adipose
Content: genes co-expressed with the factor in samples of this tissue

Co-expressed genes (300):
CHD2, SETD2, NSD1, OBSCN, KMT2D, PURA, DCAF16, RNF169, ZNF37BP, VPS53, FLT4, TRAPPC12, IQSEC1, DDI2, FAM135A, ZBTB4, TLN1, NEK4, HECTD4, RC3H1, MEFV, ARHGAP42, EVI5, PRRC2B, TPCN1,
NUMA1, UBR4, CHD8, VPS13D, IZUMO1, SMG1P1, AHNAK, TAF5L, AKNA, SZT2, TMEM94, RASA1, TNS1, UVSSA, COL28A1, RNF213, RNF103-CHMP3, STAG3, CHORDC1, RP11-252A24.2, CLEC18A, USP40, DNHD1, NPHP3-ACAD11, ARHGEF3,
LRRC37A11P, CFAP91, PTPRS, KANSL1, SPEN, TRRAP, RP11-175P19.2, AGAP2, HIPK2, FBXL9P, BAZ2A, EP300, HUWE1, RALGAPA2, TANC1, SIN3A, NLGN1, KDM3B, XRRA1, CLVS1, HERC1, MACF1, SON, KMT2C, MPRIP,
SMG1, FEM1B, LRFN3, ZNF142, MED13L, SPTBN1, AURKB, MRTFB, SMARCC2, KDM5C, IRF2, ZZEF1, WASL, SETD5, ASH1L, PPP1R12B, MED12, CREBBP, LUZP1, WNK1, ATG2A, UTRN, RASAL2, HERC2, GOLGA3,
GARRE1, TJP1, CEP63, HTT, ATXN1L, RBM15B, SPATA31G1, KMT2A, SIK2, PFAS, BICRAL, SLC8A1, SMOX, CPAMD8, LRP1, ZNF592, PCNT, ZFAND4, NF1, PRPF8, SULT1C4, GRIA3, ASXL1, MFAP1, HIP1,
MKRN5P, SYNE2, FCRL5, SRRM2, ARHGAP31, KAT6A, ZNF397, BLTP1, KMT2E, TIGD1, ARID1B, TEP1, STARD9, CDC42BPB, LPP, NPIPB4, ADGB, SYNE3, ANO2, MTCO3P12, SCART1, SPTAN1, KIF1B, ARID1A, PLXNA4,
TIPE1, SMG1P3, ZNF264, CHD6, TUT4, INTU, ERVW-1, KALRN, CCDC85C, POLR2D, ZBTB16, SLC2A3P1, FAM193A, TMEM63A, PAGR1, MICAL3, ZSCAN25, TLN2, PLEKHM1P1, SRCAP, KLC1, SERHL2, DOCK4, NEK5, LNPEP,
DOCK1, NRDE2, ZFYVE26, SMCR8, USP36, GTF2I, SNRNP200, NOTCH2, ZNF471, ACTRT3, CDK13, MYCBP2, MAML1, CFLAR, PCSK7, MDM4, RELL1, CARINH, ATP11A, CRYBG3, VWF, NIPBL, UBR5, ADAM32, ATXN1,
MPV17L, ZNF609, NEMF, NUP98, DDX60L, H6PD, CCSER1, EHMT1, RP11-536C10.3, DMD, ZNF621, ZNF236, KDM2A, CH17-472G23.4, SYT17, TNRC6A, LARP4B, MTCL2, ARHGAP26, SP1, SVEP1, INO80D, LHFPL5, ATF7IP, USP34,
AGO3, NFAT5, SYNRG, FBXO15, BCAS3, WDFY2, RP11-646I6.3, ALMS1, FRYL, CDC42BPA, RTN1, PCDH1, EP400, KDM5A, ECE1, IGF2R, DCHS1, KLHL30, RP11-453N18.1, PHF2, HSPG2, CLEC16A, TMEM14EP, PRKCI, RP11-274B21.1,
B4GALNT2, HIVEP1, DUSP16, GATAD2B, SLFN12L, RP11-484L7.2, UBAP1L, SIPA1L2, RREB1, VPS13C, NBPF19, SEC16A, JMJD1C, ZNF587, BRAF, POLE, DYNC1H1, LYST, USP42, CHP2, CCDC169, RP11-15J10.8, ABT1, PCDHB13, PLEKHM3,
PPP1R12A, MAST4, WDFY3, SECISBP2, RP11-749H20.3, GNA13, NR2C2, NCOA1, CTD-2554C21.2, FAM106A, AMOTL2, ZNFX1, BAZ2B, RAB11FIP2, USP9X, BAK1, CDK12, ATP9A, MICALL1, TNXB, KANSL3, PALM2AKAP2, MAP3K14, PHLDB1, CELF1
